Gene list: GOBP_CHOLINE_TRANSPORT
Species: Mus musculus
Database: MSigDB 2026.2.Mm, GO biological process
Description: choline transport
Exact source: GO:0015871

Members (20):
- Flvcr1 (feline leukemia virus subgroup C cellular receptor 1)
- Flvcr2 (feline leukemia virus subgroup C cellular receptor 2)
- Psen1 (presenilin 1)
- Scn4a (sodium channel, voltage-gated, type IV, alpha)
- Sec14l1 (SEC14-like lipid binding 1)
- Slc22a1 (solute carrier family 22 (organic cation transporter), member 1)
- Slc22a2 (solute carrier family 22 (organic cation transporter), member 2)
- Slc22a3 (solute carrier family 22 (organic cation transporter), member 3)
- Slc25a48 (solute carrier family 25, member 48)
- Slc35f2 (solute carrier family 35, member F2)
- Slc35f3 (solute carrier family 35, member F3)
- Slc35f4 (solute carrier family 35, member F4)
- Slc35f5 (solute carrier family 35, member F5)
- Slc35g3 (solute carrier family 35, member G3)
- Slc44a1 (solute carrier family 44, member 1)
- Slc44a2 (solute carrier family 44, member 2)
- Slc44a4 (solute carrier family 44, member 4)
- Slc44a5 (solute carrier family 44, member 5)
- Slc5a7 (solute carrier family 5 (choline transporter), member 7)
- Slc6a8 (solute carrier family 6 (neurotransmitter transporter, creatine), member 8)
